phosphatidylinositol metabolic process (GO:0046488)
Drosophila melanogaster, FlyEnrichr library GO Biological Process 2018

Set type: genes annotated to a Gene Ontology biological process

Genes (33):
CG14411, CG15743, CG5026, CG5608, CG6707, CG6805, CG9784, fab1, fwd, INPP5E, norpA, Ocrl, PGAP1, PGAP3, Pi3K21B, Pi3K59F, Pi3K68D, Pi3K92E, Pi4KIIalpha, Pi4KIIIalpha, PIP4K, Pis, Pten, rdgA, rdgB,
Sac1, Socs16D, Socs36E, Socs44A, sp3, Synj, Ttc7, Vap33
